nicotinamide metabolic process
Dictyostelium discoideum, Gene Ontology annotations

The chemical reactions and pathways involving nicotinamide, pyridine-3-carboxamide, the amide of nicotinic acid. It is a member of the B complex of vitamins and occurs widely in living organisms.

Identifier: GO:0006769
Synonyms: nicotinamide metabolism
Parent terms: is a alkaloid metabolic process; is a pyridine-containing compound metabolic process
Aspect: biological process
Evidence codes: IBA biological aspect of ancestor

Genes annotated directly (1):
- pncA (hypothetical protein): involved in, IBA
